Organism: Caenorhabditis elegans
Source: Alliance of Genome Resources curated wild-type expression

Genes expressed here (1):
- ahr-1 (Aryl hydrocarbon receptor protein 1): (Nematoda Life Stage, in situ reporter) PMID:15136141

Structure: TR.ppp
cell, which is the posterior descendent of TR.pp.
Identifier: WBbt:0007017
Parent terms: is a post-embryonic cell
